killer toxin resistance: normal
Saccharomyces cerevisiae S288C, Saccharomyces Genome Database phenotype annotations

The level of resistance to killer toxin, which is encoded on double-stranded RNA viruses carried by some yeast strains.

Genes whose perturbation gives this phenotype (3):
- IRC6 (Irc6p): null, classical genetics, K28 killer toxin PMID:22993212
- KTI12 (Kti12p): unspecified, classical genetics, K. lactis zymocin (5%(v/v)) PMID:30916349; unspecified, classical genetics, γ-toxin (2%) PMID:30916349
- TOK1 (Tok1p): null, classical genetics PMID:11853673
